# prostanoid biosynthetic pathway

Organism: Rattus norvegicus
Source: Rat Genome Database Pathway Ontology annotations
Evidence codes: ISO sequence orthology

Those metabolic reactions involved in the synthesis of prostanoids, a class of eicosanoids that includes several families and which has important roles in the immune and vascular systems.

Genes annotated directly (2):
- Ptgs1 (prostaglandin-endoperoxide synthase 1): ISO PMID:22679221; ISO PMID:23063076
- Ptgs2 (prostaglandin-endoperoxide synthase 2): ISO PMID:22679221; ISO PMID:23063076

Further genes annotated to more specific terms (12):
- Akr1a1 (aldo-keto reductase family 1 member A1)
- Akr1b1 (aldo-keto reductase family 1 member B1)
- Akr1c3 (aldo-keto reductase family 1, member C3)
- Cbr1 (carbonyl reductase 1)
- Hpgds (hematopoietic prostaglandin D synthase)
- Prxl2b (peroxiredoxin like 2B)
- Ptgds (prostaglandin D2 synthase)
- Ptges (prostaglandin E synthase)
- Ptges2 (prostaglandin E synthase 2)
- Ptges3 (prostaglandin E synthase 3)
- Ptgis (prostaglandin I2 synthase)
- Tbxas1 (thromboxane A synthase 1)

Identifier: PW:0001243
Parent terms: is a eicosanoid biosynthetic pathway; is a prostanoid metabolic pathway
Child terms with annotated genes: prostaglandin biosynthetic pathway (10); thromboxane biosynthetic pathway (1); prostacyclin biosynthetic pathway (1)
